# stomach

Organism: Mus musculus
Source: Enrichr library Mouse Gene Atlas
Set type: genes expressed above or below average in a tissue or tissue sample
Resource: http://biogps.org/downloads/

Genes (248):
Tektip1, Barx1, 9030622O22Rik, Sqor, Mcpt1, Slc5a5, 1810065E05Rik, Klk10, Cystm1, Ugdh, Pla2g3, 9530010C24Rik, Gipc2, Abcb1a, Mt4, Papss2, Lypd8, Clca4a, Serpinb12, Tmem54, U46068, Cyp2j6, Lyg1, Nipal2, Krt8,
Gm94, Kcne2, Cyp2c55, Rab25, Cbr3, Gsto1, Clmn, Slc16a7, Pon2, Slc46a2, Gkn1, Fxyd3, Psapl1, BC016579, Casp14, Il36rn, Capn8, Gsdma2, Klf4, Kcnq1, Sh2d4a, Krt13, Mgst2, Pla2g1b, Krtdap,
Lnx1, Dsg2, Vsig1, Ly6g6e, Myrf, Cysrt1, Cdh1, Otop2, Slc60a1, Lce1f, Ociad2, Cyp2s1, Gm3579, Lce3c, Gsdma, Lypd5, Capn13, Sprr2j-ps, Klk9, Sectm1a, Ihh, Trex2, Sprr2i, Pllp, Ly6g6c,
Lgals2, Galnt4, Cwh43, Klk12, Fer1l4, Tc2n, Pepf, Degs1l, Tcf23, Krt19, Ca1, Arln, Tff1, Smim38, Atp4a, Tmem45a2, Serinc2, Slc39a11, Gcnt3, Slc37a2, Gata4, Serpinb3a, Pla2g4b, 9530036O11Rik, Akr1c19,
Mogat1, Otop3, Tmem63a, Atp4b, Lypd8l, Vsig2, Inava, Fgfbp1, Stx19, Erln, Psors1c2, Degs2, Vstm2b, Gkn2, Cdc42ep5, Anapc15, Slpi, Ca9, Gkn3, Cyp2c65, Reg4, Il18, Krt1, Ceacam1, Sult1d1,
Slc35d1, Ephx3, Slc26a2, Dsg1b, Casp6, Rfk, Vars2, Maoa, Sprr2k, Nkpd1, Arl14, Tob1, Ptgr1, Snx6, LOC100504965, Ces2g, Mgst3, Il36b, Ctse, Il36a, Arhgap39, A4gnt, Misp, Loricrin, Abcc3,
Flg, Fa2h, Ezr, Krt4, Cldn18, Cybrd1, Krt78, Prr15l, Ovol1, Ethe1, Rnf39, Cbr1, Clps, Gpd1l, Tspan8, Slc26a3, Krtcap3, Sptssb, Vill, Defb4, Fam3b, Ahcyl2, Nqo1, Slc35c1, Hecw2,
Rep15, Elf3, Vsig8, Tmem184a, Esrrg, Lce1h, Fut2, Lce3f, Tspan15, 2210016H18Rik, Pgc, Ston2, Anxa10, Cilk1, Capn9, Wfdc5, Nkx6-3, Tff2, Krt23, Chil4, Slc35g1, Pttg1ip, Id1, Tstd1, Gast,
Bicdl2, Sprr3, Clic6, Lce1i, Gal3st1, Aqp11, Nmu, Foxq1, Muc1, Ces2b, Cblc, Gsdmc2, Chia1, Lce3b, Syt8, Adamdec1, Zbtb7b, Sult1c2, Tst, Gramd2b, Cnfn, Sox21, Psca, Muc5ac, AW107722,
Arhgap27, Sdcbp2, Slc9a4, Gm3336, B4galnt2, Tmem139, Gsdmc, Zbtb7c, Pinlyp, Cym, Slc4a2, Tlcd3a, Ghrl, Myo19, Gsta4, Cblif, Smagp, Rptn, B3gnt3, Ugt2b34, Teddm3, Macc1, Mst1r
